Organism: Xenopus laevis
Source: Alliance of Genome Resources disease annotations
Evidence codes: IEA electronic annotation

Associated genes (1):
- wdr81.L (WD repeat domain 81 L homeolog): implicated via orthology, IEA based on WDR81 (Hsa)

Disease: cerebellar ataxia, impaired intellectual development, and dysequilibrium syndrome 2
A cerebellar ataxia, impaired intellectual development, and dysequilibrium syndrome that has material basis in homozygous mutation in the WDR81 gene on chromosome 17p13.3.
Identifier: DOID:0070557
Synonyms: CAMRQ2; CAMRQ syndrome 2; cerebellar ataxia and mental retardation with or without quadrupedal locomotion 2; CEREBELLAR ATAXIA, INTELLECTUAL DISABILITY, AND DYSEQUILIBRIUM SYNDROME 2; cerebellar ataxia, mental retardation, and disequilibrium syndrome 2; cerebellar ataxia, mental retardation, and dysequilibrium syndrome 2
Parent terms: is a cerebellar ataxia, impaired intellectual development, and dysequilibrium syndrome
